biotin carboxylase activity
Bos taurus, Gene Ontology annotations

Catalysis of the reaction: ATP + biotin-carboxyl-carrier protein + CO2 = ADP + phosphate + carboxybiotin-carboxyl-carrier protein.

Identifier: GO:0004075
Parent terms: is a ligase activity, forming carbon-nitrogen bonds
Aspect: molecular function
Evidence codes: IEA electronic annotation

Genes annotated directly: enables, IEA (4):
- ACACB (acetyl-CoA carboxylase beta)
- ACACA (acetyl-CoA carboxylase alpha)
- PCCA (propionyl-CoA carboxylase subunit alpha)
- MCCC1 (methylcrotonyl-CoA carboxylase subunit 1)
